Organism: Candidozyma auris
Source: Gene Ontology annotations
Aspect: biological process
Evidence codes: IEA electronic annotation

Genes annotated directly (1):
- B9J08_002661: acts upstream of or within, IEA

GO term: tRNA surveillance
The set of processes involved in identifying and degrading defective or aberrant tRNAs.
Identifier: GO:0106354
Parent terms: is a tRNA decay; is a RNA surveillance
